GO term: endoplasmic reticulum tubular network maintenance
Species: Macaca mulatta
Database: Gene Ontology annotations
Description: The organization process that preserves the endoplasmic reticulum (ER) tubular network in a stable functional or structural state. The ER tubular network is the ER part that comprises the membranes with high curvature in cross-section.
Identifier: GO:0071788
Synonyms: ER tubular network maintenance
Parent terms: is a cellular component maintenance; is a endoplasmic reticulum tubular network organization
Aspect: biological process
Evidence codes: IEA electronic annotation

Genes annotated directly (1):
- LNPK (lunapark, ER junction formation factor): involved in, IEA
